Organism: Drosophila melanogaster
Source: Gene Ontology annotations
Aspect: molecular function
Evidence codes: IBA biological aspect of ancestor; IEA electronic annotation; ISS sequence or structural similarity

Genes annotated directly (2):
- RnrS (Ribonucleoside diphosphate reductase small subunit): contributes to, ISS | enables, IEA; IBA
- RnrL (Ribonucleoside diphosphate reductase large subunit): enables, IEA; ISS; IBA

GO term: ribonucleoside-diphosphate reductase activity, thioredoxin disulfide as acceptor
Catalysis of the reaction: 2'-deoxyribonucleoside diphosphate + thioredoxin disulfide + H2O = ribonucleoside diphosphate + thioredoxin. Thioredoxin disulfide is the oxidized form of thioredoxin.
Identifier: GO:0004748
Parent terms: is a ribonucleoside-diphosphate reductase activity
